# ZNF705E (zinc finger protein 705E, pseudogene)

Organism: Homo sapiens
Source: ChEA3 tissue library, prostate
Content: genes co-expressed with the factor in samples of this tissue

Co-expressed genes (300):
ZNF705A RPL13P6 PCBP2P1 RP11-212P7.1 RP4-614O4.11 CCDC175 RBMY2BP RP11-192I24.1 PPP1R2P1 DEFB131A RP1-37E16.12 RP11-506K19.1 RP11-433C9.3 RP11-15B24.3 RP5-937E21.8 RP11-605P22.1 OR8T1P PARP4P3 RP11-1221G12.2 RP11-481L19.3 RP11-586K12.13 REG3A AC025263.3 IGKJ2 RPL23AP51
XX-FW81066F1.2 RP11-407P15.1 PGA5 RP11-402G3.5 AC073135.8 CICP6 OR6E1P AC055876.1 AC004381.8 DEFB109B AP005242.1 IL21 RP11-403P17.5 RP11-403I13.4 CSH1 GLUD1P6 RP11-474N8.9 BMS1P21 WFIKKN2 ALPI RP11-303G3.6 RP11-382B18.5 TMEM247 CTD-2285G11.1 RP11-756A22.7
SIGLEC6 CTD-2547E10.6 RP11-342A23.1 LINC00674 FAM74A3 CYP4A26P CLDN34 RAB40AL RP1-172N19.1 SIGLEC22P CTD-2649C14.1 AC090774.2 RP11-536C10.20 PFN1P3 RP13-210D15.4 PPP1R2P4 RP11-795F19.5 BPIFB9P RP11-343C2.7 FAM238A HSFY2 RP11-215A19.2 DEFB109D RP11-145E5.5 RP11-123K3.4
RP11-697N18.3 MRPL35P3 ANKFN1 RP13-33H18.1 ANTXRLP1 SMIM2 TRGV5 LDC1P CTD-2313N18.7 UBE2Q2P6 ATXN3L PYY2 ANKRD62P1 RP11-508N22.9 GOLGA8M CSPG4P5 RP11-536C10.12 RP11-404P21.9 PTP4A1P6 AC005779.2 AC007228.8 ARSLP1 RP11-64D22.5 CTXN2 RP11-157L3.6
ESRRAP2 RP11-727A23.1 TRGV1 AC093063.2 GOLGA2P2Y CSH2 RP11-77K12.5 AP002884.2 AC010642.2 RP11-100G15.10 C5orf67 RP11-844P9.2 EEF1DP2 ABCB1 RP11-182J1.14 RPSAP41 ADGRG3 RP11-369J21.13 RP11-23J9.6 RP13-210D15.9 CHST4 ENDOU ENPP7P3 FAM187B2P RP11-885B4.2
GS1-600G8.4 SAA2-SAA4 CCDC33 BMS1P3 RP11-23J9.7 RP11-392E22.5 RP11-403F21.4 UBE2L4 IDSP1 GS1-259H13.13 AL365273.1 SPTLC1P1 SMURF2P1 MIPEPP3 LGALS9DP OR5BT1P RP11-741G21.1 TSSK1B VPS11 MRPL42P4 IGKJ1 AC016582.2 RP4-809F18.1 RP11-402G3.3 INHCAP
RP11-141C7.5 AC023908.1 REP15 RP13-228J13.10 OR9K1P RP11-236F9.2 BCRP7 OR2A1 GS1-124K5.8 RP11-401E9.3 ENPP7P1 CLCP1 RFPL1 TBC1D26 TSSK2 ZCCHC18 GPR79P FIGNL2 MALRD1 MOXD2P NME2P1 TEX21P OR5E1P FGF10 C3orf85
SPDYE18 KRT8P47 GOLGA8O RP11-73B2.6 MRPS31P4 RP11-727A23.8 PTCHD3P1 HCG27 PGBD4P3 TRDC FAM86KP DMBT1 RP11-81A22.5 MTTP ANKRD18CP BMS1P7 ULK4P1 RP11-100G15.12 RP3-370M22.8 RPL23AP2 RP11-343C2.9 ATE1OSP TCP10L FAM86FP HMGN2P27
DASS-23B5.1 PCBP2 RP11-69H7.2 IDI2 SEPTIN7P6 AC093724.2 LGALS17A CD99P1 RP11-505K9.4 LA16C-60G3.6 CTD-2104P17.1 HNRNPCP2 CICP4 ACKR5 CAPN3 PRSS51 FAM90A2P OR52V1P PKD1L3 KLF17P2 OR7E101P CR848007.2 UGT2A3 OR5AH1P ULK4P2
RP11-193F5.4 TCAF2P1 CADM3 CYP4F24P CDX1 ACTG1P10 DEFB109A ENPP7P7 RPS4XP16 RNF186 SULT1A2 CYP2G1P RP11-98L5.5 OR7E12P FAM91A3P UBE2Q2P11 RP11-529H20.3 IMPA1P1 NRN1L UBE2Q2P16 OR52H2P RP11-340E6.1 RP11-551L14.8 CTD-2666L21.1 OR5BK1P
NUDT7 CSPG4P13 ENPP7P4 GCSHP3 DRICH1 CHMP4A RP11-1223D19.1 CTD-2574D22.6 CTXND1 GPR65 LA16C-306E5.2 AGAP13P ZNF512 PIK3R6 FDPSP7 RPL23AP11 SCAMP1 LILRA4 IFITM4P ACOT6 RP11-214K3.25 RP11-119D9.4 KIZ RAB28P5 GS1-114I9.3
GPAA1P1 GUCY2C RP11-166N6.3 RP5-1173I20.1 RP11-266K4.1 RP11-330M2.4 CCL27 MGAM2 RP11-672F9.1 SLC6A21P NR2E3 CLEC20A PTMAP3 NPM1P23 CTB-161M19.2 TRPV2 ZBTB45P1 RP11-17M15.2 RP11-113C12.4 GIMD1 SYNJ2BP-COX16 RP11-106M3.2 RP11-55J15.2 OR7E126P YTHDF3
